PMC2756045__F3
Homo sapiens, Harmonizome dataset PFOCR Pathway Figure Associations 2024

LKB1-AMPK pathway: metabolism and growth control in tumor suppression (Pathway Figure Optical Character Recognition, )

Study: PMC2756045
Link: https://pfocr.wikipathways.org/figures/PMC2756045__F3.html
Set type: pathway
Association: protein-pathway associations extracted from figures in published literature
Measurement: association by literature curation

Genes (11):
- RHEB (Ras homolog, mTORC1 binding)
- IRS2 (insulin receptor substrate 2)
- EIF4B (eukaryotic translation initiation factor 4B)
- MTOR (mechanistic target of rapamycin kinase)
- TSC2 (TSC complex subunit 2)
- IRS1 (insulin receptor substrate 1)
- TSC1 (TSC complex subunit 1)
- PTEN (phosphatase and tensin homolog)
- NF1 (neurofibromin 1)
- EIF4E (eukaryotic translation initiation factor 4E)
- IGF1R (insulin like growth factor 1 receptor)
